# Melanoma and neural system tumor syndrome ORPHA:252206

Organism: Homo sapiens
Source: Enrichr library Orphanet Augmented 2021
Set type: genes associated with a disease
Resource: http://www.orphadata.org/

Genes (101):
E2F7 METTL1 APEX2 PYCR3 NTMT1 ZNHIT2 UBA52P6 AHRR DLX2 CDKN2C BOLA2B PUSL1 TMED9 TLX3 TRIB3 NME2 IFNWP19 YIF1A MRPL37 SLC35B2 EIF4EBP1 ULBP2 C1orf53 MYDGF ULBP3
SAC3D1 FTSJ1 CDK2 PHLDA2 MRPL36 EXOSC4 IRAK1 CENPW MCAT SEC61A1 CCDC86 CDK4 TFAP2A SHMT2 SLC52A2 ZDHHC12 MTAP FOXD1 ZNF593 MTX1 CFAP119 RPL26L1 PRELID1 P4HB RCC1
MPV17L2 TRIP13 ATAD3A MELK LRRC59 YDJC EIF5A TK1 TNFSF9 TLCD1 TOMM34 CDKN2A HOXA11 IFRD2 PITX1 DNPH1 MIF ASF1B CDCA4 SLC1A5 MVB12A SLC35A2 DTYMK PRDX4 CDC20
SNRPB CEP55 MANF FOXE1 CCDC137 PTTG1 TCF19 GBA1 SIGMAR1 YIPF2 POC1A MRPL4 NMB NAA10 REEP4 CDKN2B HMG20B ALG3 UFSP1 SDF2L1 FAM174C HM13 OSR2 ITPA UBE2S
RPUSD1
